Set: Rubitecan CTD 00002935
Species: Homo sapiens
Database: Enrichr library DSigDB
Set type: genes related to a drug: targets, kinase assay hits, perturbation signatures and literature links
Resource: http://tanlab.ucdenver.edu/DSigDB/DSigDBv1.0/

Genes (18):
ABCC2, AIFM1, AR, BAX, BCL2, CASP3, CASP8, CASP9, CCND1, CCNE1, CDK2, CDKN1A, CDKN1B, CYP19A1, ESR1, NR3C1, TDP1, TP53
